Relations of Homo sapiens PARP6 in curated interaction databases, through Pathway Commons

PARP6 interacts with ANKMY2 (BioGRID) [PMID 22863883]; ARIH2 (BioGRID) [PMID 22863883]; CBS (BioGRID) [PMID 22863883]; HK1 (BioGRID) [PMID 22863883]; LINC00839 (BioGRID) [PMID 30631154]; NSFL1C (BioGRID) [PMID 22863883]; PLAA (BioGRID) [PMID 22863883]; PLIN3 (BioGRID) [PMID 22863883]; RIGI (BioGRID) [PMID 32513696]; RPRD1A (BioGRID) [PMID 22863883]; SURF2 (BioGRID) [PMID 22863883]; UBA5 (BioGRID) [PMID 22863883].